GO term: phosphate ion transmembrane transport
Species: Macaca mulatta
Database: Gene Ontology annotations
Description: The process in which a phosphate is transported across a membrane.
Identifier: GO:0035435
Synonyms: phosphate ion membrane transport
Parent terms: is a phosphate ion transport; is a transmembrane transport
Child terms with annotated genes: phosphate ion export across plasma membrane (1); mitochondrial phosphate ion transmembrane transport (1)
Aspect: biological process
Evidence codes: IBA biological aspect of ancestor; IEA electronic annotation

Genes annotated directly (3):
- LOC114669760: involved in, IBA; IEA
- SLC37A1 (solute carrier family 37 member 1): involved in, IEA; IBA
- SLC37A2 (solute carrier family 37 member 2): involved in, IEA; IBA

Genes annotated directly: involved in, IEA (5):
ANKH SLC17A1 SLC17A7 VDR XPR1

Genes annotated directly: involved in, IBA (5):
SLC20A1, SLC20A2, SLC25A10, SLC25A3, SLC37A4
